pain disorder
Homo sapiens, Harmonizome dataset DISEASES Text-mining Gene-Disease Association Evidence Scores

A somatoform disorder that involves chronic pain in one or more areas, and is thought to be caused by psychological stress. (Human Disease Ontology, DOID_0060164)

Set type: disease
Association: gene-disease associations from automated text-mining of biomedical literature
Measurement: association by text-mining

Genes (153):
SCN9A, SCN11A, SCN8A, SCN3A, NGF, CABIN1, TAC1, TRPA1, TRPV1, ATP12A, ATP4A, NME1-NME2, ARHGAP12, TACR1, NME2, PTS, SCN10A, SYNRG, HTRA1, NPS, GABBR1, LIN7C, BDNF, CCR2, UPK1B,
PSTPIP1, ELP2, AIF1, ADRA1D, KLK3, CRCP, SLC6A4, KIN, EGOT, CPA3, LRRC32, SNX9, GHRL, ATF3, KCNK18, RND1, TNF, GCH1, CPA4, ASIC3, HTR3A, C11orf40, TSPO, PTDSS1, NTF3,
IFT122, BHLHE22, CCL2, PEPD, XCL1, IL1B, OPRM1, TXN, PALS1, GRIN2B, GNB3, WRNIP1, POMC, SP9, LIN9, GHSR, CALCA, KDM6B, ASMT, P2RX2, SP6, CPSF4, MT1A, UCN3, CRP,
EIF4G2, CXCL8, IL6, PENK, CD4, THAP1, P2RX1, PPT2, PDYN, CAMP, CRBN, CCL3, PER3, AANAT, SLC18A2, GPANK1, ADRA1A, SHC1, SCO2, ANXA6, TES, MEFV, SHF, KCNQ3, GALE,
MED28, COX5A, THEM5, IL10, SCN1A, GFAP, TPH1, GRM5, SCN1B, SUFU, TFPI, RBMS1, PLK2, OPRL1, CD3D, TACR2, CCL1, COMT, HBEGF, FANCI, UPK3A, CCK, BMP2K, ADRA2A, KCNQ2,
CRHR2, CACNA1B, TMPRSS15, ARHGEF16, ZNF77, ACSL1, MRPL49, CALCRL, CMA1, SNAP23, NDUFS2, DLL1, SLC17A7, KNG1, STAB2, PIK3C2A, ALPG, ALPP, ALPL, BCHE, NECTIN1, CDK5, SIK1, LHCGR, NDUFAB1,
PYGB, PYGL, TJP1
